Organism: Homo sapiens
Source: Harmonizome dataset TISSUES Experimental Tissue Protein Expression Evidence Scores
Set type: tissue
Association: protein-tissue associations by integrating evidence from experimental studies
Measurement: association by data aggregation

Genes (1179):
MAP1A, MAP1B, DDI1, DST, NRIP1, NUMA1, CYRIB, GPI, BSN, HAUS8, NHERF4, USF2, NCF1, AHNAK, PPP1R16B, AHNAK2, MYH9, MYO5C, FASN, CLTCL1, SYTL2, NEFM, INA, CLTC, DMXL2,
SLC17A7, GBX2, SRCIN1, GDI1, MOBP, EEF1A1, EEF1A2, H1-4, TPI1, TSPYL1, TF, IFNB1, MAP6, ENO2, CLDND1, COX6A1, MBP, EEA1, HSPG2, RPL4, SCD, HSPA1A, PTGIR, FTH1, FLNA,
TUBB, PSAP, MYF5, MYF6, MYOD1, ATP5F1B, ATP5F1D, FUS, OMG, PRNP, PTGDS, ACTB, UBB, UBC, ARL6IP1, UBR4, DLG4, PYGB, APLP1, NEFL, NRGN, GPRC5B, TOMM20, CNTN2, ABCA2,
SPTB, ATP1A3, DPYSL2, SLC35B2, MX2, MX1, PLP1, PCDH9, RPL32, SDF4, ATP1B2, LRPPRC, RAB3A, GFAP, MT-ATP8, CLU, HTT, NPM1, PTMAP7, RPL41, SEPTIN3, PTMS, CRYAB, NDRG2, NUCLEOLIN,
SLC22A17, USH1C, EEF2, SYNJ1, SYNJ2, MRFAP1, MEG3, ARF3, CKB, HSP90AB1, STXBP1, STXBP2, RPL10, MYOG, GABARAPL3, S100B, PCSK1N, MYO18A, TUBA4A, CST3, HSPA8, FOXC1, TMSB4XP4, KIF5A, RPL21,
SLC1A2, PEA15, ALDOC, ABAT, KRTAP2-2, NR1D1, CALM2, CALM1, PTPN11, CAMKK2, PECR, ATP5F1C, RAB3GAP2, PSMB4, PSMB2, VPS13A, VPS13C, BEX4, BEX2, BEX1, SNAP91, RALBP1, PPP3CA, RPL12, MTCH1,
SYT1, SYT4, SYT5, SYP, DRC7, ODAD4, ENO1, GHITM, VGF, MAP1S, RPL18A, EPB41L1, EPB41L3, BOK, PPT1, OPALIN, SHANK1, GABBR1, NLGN2, XRCC5, XRCC6, FTL, ACACA, ACACB, BACC1,
CYFIP2, SPRYD3, KLHDC3, CPLX2, HLA-B, ACTN2, BEX3, ACTN4, ADGRL1, FAIM2, COX5A, TRMT112, PDXK, RTN1, NPTXR, HPCA, NKX6-2, TUBA1C, TUBA1B, TUBA1A, EEIG1, CALR, CYP2D6, PFN2, TRIM2,
DCXR, CYTH2, THRA, FLRT2, TLE5, HSPA4L, MOG, RGS4, TMEM242, DDA1, MARCHF10, CKMT1B, SMARCC2, SLC38A2, STIP1, VSNL1, SCN1B, UBA52, HNRNPA0, HNRNPA1, HSPD1, CTSB, CTSD, UBA6, PDP1,
UBA1, PHF23, GLUL, SCD5, NRCAM, USP11, RHBDD2, KLC2, TSPYL4, VWF, NUDC, CNBP, AGAP4, BASP1, YWHAQ, YWHAH, YWHAB, YWHAG, YWHAE, LRRC4, PLD3, RPSA2, PPIA, NAA50, DCTN3,
DCTN1, HNRNPL, ABCB1, GOLGB1, SNRNP200, MAP2, MAP7, MAP4, CAMLG, SERPINI1, MAPT, AARS1, SIRPA, TRAPPC1, UBTF, KLK6, COPS5, SST, DYNLL1, DYNLL2, EGR1, DNASE1L1, WBP2, WBP1, PLLP,
SNCG, SNCB, DNPEP, NSA2, DDX24, BAP1, RPL37A, AP2B1, OCIAD1, SH3GLB2, CHI3L1, FOS, SOD1, MAPK9, NEDD8, SHISA4, RAB5C, RAB5B, COX6C, TMEM130, RABAC1, RPS26, RPS27, RPS24, RPS25,
RPS23, RPS20, RPS21, RPS28, RPS29, TMBIM6, KIF3C, TMSB4X, APBB1, WDR7, SNX32, NREP, PEBP1, CBX6, SNURF, PGK1, PRAF2, PCMT1, SLAIN1, OS9, ARPP19, HNRNPK, HNRNPM, HNRNPC, HIPK2,
GARS1, SERINC1, SERINC3, CAMTA2, OTUB1, CNTNAP1, OAZ1, RPL8, RPL9, RPL6, RPL5, RPL3, ACO2, ITM2C, UGT8, BRWD1, CAMK2A, TAGLN3, ITM2B, VPS52, RTBDN, EPRS1, EDF1, FIS1, PCP4,
QDPR, LAPTM4A, AQP4, RACK1, BSCL2, TNR, UBL5, SV2A, SV2B, ARNT2, TESPA1, PRKCSH, MT2A, PSMD4, DKK3, HDAC2, CTNNA2, CERS2, SYN1, UBE2L3, ZC3H13, ZC3H18, GRIN1, DHX9, GRINA,
B2M, LRPAP1, PNN, RFPL1, APP, PMS2P5, TXNIP, SBDS, AP2A1, BRD2, AKIRIN1, SRRM2, DYNC1LI2, PKD1, PRKACG, PRKACB, OGDH, PEG10, H3-3B, H3-3A, BIN1, KASH5, ATP6V0A1, ATP5F1A, CITED2,
LLGL1, LMNA, MARCKS, NACAD, SPTBN1, APOD, APOE, PREPL, PTPRZ1, LGALS3BP, CCSAP, CHN1, LMNB2, MRPS22, PMP2, TTYH1, TTYH2, TTYH3, ERMN, ATP5ME, ATP5PD, ME2, CPE, KRT10, MIA3,
CMTM2, CMTM5, ALDH1L1, GNG3, SMARCE1, ARHGAP45, B4GALT5, HSPB1, HDLBP, ARFGEF2, ARFGEF3, KARS1, ATP5IF1, TMEM54, SNN, CFAP95, DMTN, MCF2, PRPF8, PIP4K2B, TMSB10, BABAM1, AGRN, NAP1L2, NAP1L3,
NAP1L5, CANX, TYRO3, ANKRD36, AK1, TBCB, ENDOD1, SKP1, SUN2, USP22, NSG2, ERP29, ARHGEF9, ARHGEF2, DDX5, DDX1, SCN3B, HLA-E, AMER2, IPO5, PAQR8, PAQR6, CARNS1, SHTN1, AP1S2,
ATP5MF, SF1, CERCAM, NAE1, JUN, ZNF532, PURA, GSK3A, RNF220, FGF17, KCNJ10, DAZAP2, MRFAP1L1, PKM, H3-4, ATP6V0B, ATP6V0C, LAMP2, LAMP1, PARP1, EIF3C, BCAS1, CD81, BNIP3L, LIMK1,
PIK3R1, NCAM1, NCAM2, REEP2, ARL6IP5, MAPK8IP1, MAPK8IP2, MAPK8IP3, LONP1, PRKAR1A, PLEKHH1, TKT, DNAJB2, CELSR2, PTPN5, BTF3, CCNI, GABRG2, HMGB1, ENHO, KRABD3, KIF18B, EIF3A, DNAJB1, PADI2,
ATP6V1C1, INPP5K, RBM8A, CBR1, ANXA6, HEPACAM, NXF1, RPL35A, THY1, CAMK2N1, HYOU1, GATM, GNB1, SS18L2, UCHL1, FAM171B, FLNB, FLNC, LETM1, NPEPPS, RAB7A, HNRNPH1, HNRNPUL2, PAIP2, FOXG1,
SLC35E3, HOXD11, KIF1A, KIF1B, DEFB125, CACNG7, SLC25A23, TMEM87A, GPD2, NEFH, EIF4EBP2, PSAT1, PXK, CLASP2, CLASP1, IQSEC1, GPRASP1, GIT1, SPARC, DBNDD2, BMERB1, CIRBP, DBI, PRDX2, PRDX1,
CSNK2B, FXYD6, FXYD1, RCN2, RHOC, RHOB, RHOA, NCS1, NPR3, GRM3, NR2F1, NABP2, MAST3, RNASE1, RPL37, RPL31, DGKZ, GADD45GIP1, ENC1, FLOT1, ANK2, NDUFB9, NDUFB8, ANKRD40, KANSL1,
CDK5R1, TP53INP2, SH3GL2, UGGT1, P4HB, GABARAP, CIZ1, RPH3A, TNFSF4, TPPP, MYL6, STK31, PLAAT3, PEG3, MAP2K1, TCEAL2, TCEAL4, SYNGR1, LUZP6, ATP2A2, GAP43, FBXL16, RETREG2, ATP1A2, ATP1A1,
MLF2, RAC1, VCL, VCP, TUBG1, CLCN4, NPTX1, MTURN, RASSF2, CAP1, MPZ, CYRIA, ZFP36L2, IL6ST, HSP90B1, CAMSAP2, LIMD2, CDK16, B3GNT6, DAAM2, GNAS, GET3, PLEKHM2, UBE2O, ROGDI,
SLC44A2, ACTR2, NAPB, NAPA, LARP1, LARP6, EIF1, S100A1, PMS2P1, BRI3BP, IFI6, RPS3A, LGI3, GNPTG, ENSA, MAGED1, SGTB, PFDN5, PDE4DIP, HMGN2, CRIP2, PSME3IP1, MDM2, CD63, CIT,
MTA1, WSB2, SPP1, CA11, CD74, KIAA0930, ARPP21, PNRC2, GNAO1, GAPDH, SLC3A2, FSCN1, VARS1, EIF4G2, USP54, CACNB3, CACNB1, ZNF518B, RPL38, RPL39, RPL34, RPL35, RPL30, ATF4, B3GALT2,
BHLHE40, BSG, SARS1, TSC22D1, PPP1R8, IARS1, NDUFA3, NDUFA8, EIF5, MEA1, CSE1L, PSIP1, MTHFD1L, SCAF8, COA3, ALYREF, MOAP1, VAMP1, VAMP2, HSPH1, PLEKHB1, FBXO7, WASF1, WASF3, YWHAZ,
HECTD4, PLXNB1, SIRT2, SNAP25, CCT2, MIR9-1HG, ATN1, TOB1, ATP1B1, RPL27A, FABP7, PGAM1, GABRA1, GRIA2, DOCK3, SELENOW, EML6, OLFM1, RPL13A, BCL7B, APEX1, NSMF, NNT, HEXIM1, DENND5A,
TNC, CHGB, PNISR, AP3D1, CLPTM1, VEZF1, NUDT4, RPLP2, RPLP0, PHF24, ARHGAP35, TTN, PJA2, DDR1, CRMP1, UNC13A, NUP210L, HADHA, AADACL2, LMO3, GJB1, MARCHF6, PID1, MATR3, VSTM2A,
PDZD9, VXN, NRAS, PPP1R1B, NF1, MICALL1, SLIRP, DYNC1H1, PZP, DDN, LAMC3, LAMC1, MTSS2, MDH2, MDH1, PNMA1, SRP14, RUNDC3A, C17orf58, MAP7D1, GABBR2, SOX10, CAPNS1, QKI, SLC25A3,
RTN4, RTN3, RAMAC, ATXN7L3, MYRF, PCDHB6, NBEA, EHD3, GLUD2, GLUD1, PDIA3, MUC2, DNASE1L3, SPMIP2, PPP1R9B, NANOS1, PRICKLE1, ADO, JUNB, H2AC12, CELF5, CELF2, ERG28, CD14, DDB1,
MADD, CHAMP1, ACTG1, CUTA, HPCAL4, LDOC1, SCG5, SCG3, BYSL, LCE1D, CARD14, SLC6A1, FMNL1, MAPRE3, SEPTIN5, SEPTIN4, SEPTIN7, SEPTIN2, YARS1, SARAF, ST13, SPOCK2, CSRP1, ATP6V1F, ATP6V1A,
ALB, NFE2L1, SRMS, MLLT11, SOX9, SOX2, SOX4, INHBB, GOLGA7, ENPP2, TRAP1, RAD23A, LDHA, LDHB, CFL2, CFL1, CAMKV, COX4I1, ATP6V0E2, UQCRC1, GJA1, NDRG1, NDRG3, NDRG4, SRSF5,
SRSF6, SRI, NTRK2, SAP18, NHP2, AKAP1, PCLO, DNAJC6, SORT1, NRN1, RNF157, ATP6V1B2, GUK1, ARHGDIA, HBA2, NDUFS1, NDUFS3, NDUFS5, NDUFS7, ATP9A, CLTA, TMEM59L, AAK1, NCAN, SULT4A1,
IFITM2, COX7A1, MTHFD1, TRIO, FEZ1, ATP6AP1, ATP6AP2, ACOT7, RBBP4, TENT4A, PPP2R5B, COX7C, GNAI2, PCDHB14, RPS11, RPS16, RPS15, RPS14, RPS19, RPS18, RRAGA, PTPRS, PTPRN, EIF4A2, PCDHB13,
SLC25A12, COX6B1, RAB11A, RAB11B, IRF7, RDX, DHCR24, PARK7, VIM, AP2M1, AGL, AGT, MAL, ARF1, RAB11FIP3, CLIP3, PAK1, CUL2, TMSB4XP8, PTP4A2, PA2G4, POLR2E, POLR2A, POLR2K, POLR2J,
ZIC3, HLA-DRA, MIR1244-1, CDK4, CDK5, CDK9, PRKCB, PRKCG, PRKCZ, KCNAB2, RPL15, TOMM34, RPL11, RPL13, RPL18, RPL19, MORF4L2, NSF, F8A2, BRSK1, BTBD8, SYVN1, ANLN, TPTE, L1CAM,
PPP2R1A, MIF, ADAR, SF3A1, SNCA, SLC9A6, C12orf57, A2M, PRRT2, FAU, HNRNPA2B1, PCBP1, SEMA3B, TRIR, SPARCL1, MYO6, TUBB2A, TUBB2B, LENG8, ATP5PB, GABARAPL1, GABARAPL2, CDK5R2, CLSTN1, CLSTN3,
ATP2B2, PABPC1, IDS, SORL1, ID2, SERBP1, PHLDB1, ELOB, MON1A, C3, SEPTIN11, AP3B1, AP3B2, PPP1CA, SRP9, NUCB1, PTN, NGRN, CASKIN1, HIVEP2, PGRMC1, DDX17, HSBP1, PABPC1L2A, COPA,
H2AC21, WBP11, COX8A, PMP22, ZNF358, ARL8A, CNTN1, FAM107A, FIBP, RNF187, SYT11, ATP6V1G2, RTL8C, GPM6A, GPM6B, RPS27A, TAF10, LAMA1, LAMA2, LAMA5, DYNLRB1, ABR, ST6GALNAC6, LMTK1, MAP6D1,
NCDN, BHLHE41, LY6E, CYC1, SCAMP5, TSPAN3, TSPAN7, RASD1, HSP90AA1, NNAT, HSPA2, HSPA4, HSPA9, PPP2R2C, HNRNPDL, TTR, SLC48A1, ZNF609, RPS4X, SLC25A6, SLC25A4, KIF5B, KIF5C, IARS2, USP48,
TPRG1L, RPS7, RPS6, RPS5, RPS3, RPS2, VDAC1, RPS9, RPS8, RPSA, RPL29, RPL28, RPL27, RPL26, TRIM37, TPP2, ATCAY, HIP1R, GTF2I, SLC1A3, SF3B2, CNIH2, ADD1, STX1A, STX1B,
DPP7, GOT2, GOT1, STMN4, STMN1, STMN3, STMN2, BCAN, TECR, DUSP7, DUSP1, DUSP3, CNP, SEMA4A, SUMO3, PDS5B, HTRA1, SPCS2, LDB1, TPT1, CADM3, SATB1, PIP5K1C, APLP2, STUB1,
PRRC2C, PRRC2B, PRRC2A, CLDN11, C1GALT1, FKBP8, AK5, GPX4, SPTAN1, EIF4H, EIF4B, PI4KA, SND1, RPL10A, USP7, BLCAP, LINGO1, MYO5A, COA8, MT3, ALDOA, TMOD2, NFIX, CALM3, RPL17P9,
RSF1, AKR1B1, S100A10, H3-5, NDFIP1, TOMM7, ZFP36, LGALS1, ISCU, COXFA4, RPLP1, NME7, PGAM4, JUND, RPS15A, C1orf56, RETSAT, TMA7, RPL36A, RPS13, ZBTB18, ZIC1, PLEKHA7, REC114, BPHL,
NFKBIA, PPP2CB, DSTN, HSPA5

Gene list: cerebral hemisphere
Either of the two hollow convoluted lateral halves of the cerebrum. (BRENDA Tissue and Enzyme Source Ontology, BTO_0000231)
